axon ensheathment
Homo sapiens, Harmonizome dataset GO Biological Process Annotations 2015

Any process in which the axon of a neuron is insulated, and that insulation maintained, thereby preventing dispersion of the electrical signal. (Gene Ontology, GO_0008366)

Link: http://amigo.geneontology.org/amigo/term/GO:0008366
Set type: biological process

Genes (63):
ACSBG1, ADAM22, AFG3L2, AMIGO1, ARHGEF10, ASPA, ATRN, CLDN11, CNTN2, DAG1, DHH, EGR2, EIF2B2, EIF2B4, EIF2B5, ERBB2, FGFR3, GAL3ST1, GJC3, HES5, HEXB, ID4, ILK, JAM3, KCNJ10,
KEL, KLK6, LAMA2, LGI4, LPAR1, MAL, MBP, MPDZ, MYO5A, MYOC, MYRF, NAB1, NAB2, NF1, NFASC, NKX6-2, NTF3, OLIG2, PARD3, PLLP, PLP1, POU3F1, POU3F2, PPARD, PRX,
QKI, SBF2, SCN2A, SCN8A, SERINC5, SIRT2, SKI, TGFB1, TNFRSF21, TSC1, TSPAN2, XK, ZNF24
